CD4+ T helper 1 cell, Plasma
Homo sapiens, CellMarker 2.0

Papers: Autoantibody-positive healthy individuals with lower lupus risk display a unique immune endotype. The Journal of allergy and clinical immunology 2020 (PMID 32446964)
Tissue: Plasma
Condition: normal

Marker genes (1):
- CXCR3 (C-X-C motif chemokine receptor 3): experiment (PMID 32446964)
